Organism: Homo sapiens
Source: Enrichr library ARCHS4 Kinases Coexp
Set type: genes whose expression correlates most with the named gene across public RNA-seq samples
Resource: http://amp.pharm.mssm.edu/archs4

Genes (299):
ASPM, HNRNPA2B1, IARS1, HNRNPA1, C18orf54, RRM2, ORC1, SPDL1, ZNF721, FAM86JP, METAP2, BUB1, NCAPG2, NEMP1, CENPQ, NUSAP1, CTPS1, RRP15, PAICS, RFC5, NCAPG, PRIM1, GINS2, ECT2, TARS1,
CBX2, NUP205, ZIC2, NR6A1, RRP1B, PPAT, CIP2A, RAD54B, SET, UBA2, SRSF7, HEATR1, U2SURP, DCP2, L1TD1, MSH6, CKAP5, TCP1, ZNF239, TAF1B, SPAG5, FANCL, XRCC5, XRCC6, TSR1,
CDCA7, ZNF286A, CHAF1A, KIF15, LDHB, ZFP42, CDC45, IPO5, RFC4, SMARCAD1, NAE1, SKA3, TIMELESS, DHFR, KIF24, MCM7, SNRNP40, CENPO, MASTL, SAE1, TPX2, RBMX, RP6-24A23.6, KIF20A, PHC1,
G3BP1, DCAF16, BLM, ATIC, STK26, CLSPN, BIRC5, CENPU, CCT4, CDC25A, AASS, EDA, URB2, CRIPTO, AGPAT5, DEK, NASP, PA2G4, HSPD1, NDC1, NUF2, DLGAP5, PSMD12, NLGN4X, POLR3G,
FERRY3, CDCA2, HAUS1, MAD2L1, TCERG1, PSAT1, NUCKS1, CKS1B, SLC39A10, SRSF1, DIAPH3, CCDC138, H2AZ1, MCM10, TMPO, ZNF146, SYNCRIP, CDCA5, RCC2, DDIAS, CCNB1, GGCT, FEN1, IGF2BP3, PLK4,
RFC2, SUPT16H, TOPBP1, WDHD1, CCNF, NOLC1, SMC3, KIF4A, RP11-162G10.1, MMS22L, GLO1, EPRS1, AEBP2, CXADR, MND1, EXOSC9, ETNK1, FANCI, KIF11, RAD51AP1, DTL, HNRNPH1, MRPS6P2, HELLS, BUB3,
UBE2T, MGME1, DEPDC1, IGF2BP1, TUBA1B, PCNA, GPR22, KIF23, BCCIP, SINHCAF, TICRR, SUMO1, ESPL1, BARD1, RRM1, SRPK1, RCC1, FOXN2, PHGDH, HMMR, DEPDC1B, PRIM2, MCM3, DCLRE1C, PIMREG,
GART, ZWINT, SRSF10, DCAF13, DSCC1, RPL17P40, BUB1B, MIS18A, LIN9, TMX1, NPM1, NONO, ERCC6L, AURKB, ARHGAP11A, CCT8, MCM6, HNRNPF, FBXO5, OMD, WDR76, BCAT1, CTB-2L9.1, HNRNPC, POLA1,
PTGES3, CBX5, TTF2, PRDX3, NUP54, RP11-240B13.2, PRKDC, SERBP1, SKP2, NCAPH, NCAPD2, TXLNG, PCLAF, CKAP2, SSB, SRSF3, STIL, RNASEH2A, KIF20B, G2E3, HAUS6, ATAD5, SMC4, TERF1, GINS1,
MELK, CDCA7L, CCT5, GMNN, SLC16A1, CDC6, KIF14, E2F7, MSH2, CENPE, UNG, MTHFD2, ILF2, BRCA1, PARP1, R3HCC1L, WDR43, SALL4, MCM4, PSIP1, CCNA2, SEPHS1, SMC1A, USP44, USP1,
C4orf46, RBBP8, ANKRD18CP, RAD54L, CCT7, CENPN, EXO1, CCT3, HNRNPR, ANP32E, RFC3, RAN, PARPBP, CBX3, CSNK2A1, GMPS, CCT6A, CCNC, CHEK1, CDK1, VRK1, EIF3M, RP1-138B7.4, HJURP, CCT2,
NUP155, MCM2, SMARCC1, KIF2C, DDX21, HMGB3, CENPH, CSE1L, SF3A3, TUBB, ILF3, TTK, XPO1, LARS1, HSP90AB1, BRCA2, QSER1, RFWD3, DKC1, XPO5, IMPDH2, KNTC1, DHX33, SMC2

Gene list: CDC7 human kinase ARCHS4 coexpression
